# negative regulation of amyloid precursor protein catabolic process (GO:1902992)

Organism: Homo sapiens
Source: miEAA, GO Annotations indirect mature

microRNAs (114):
- hsa-miR-4753-5p
- hsa-miR-125b-1-3p
- hsa-miR-1260a
- hsa-miR-548aj-5p
- hsa-miR-1260b
- hsa-miR-4689
- hsa-miR-340-5p
- hsa-miR-5093
- hsa-miR-3918
- hsa-miR-16-5p
- hsa-miR-188-3p
- hsa-miR-506-5p
- hsa-miR-548x-5p
- hsa-miR-424-5p
- hsa-miR-6755-3p
- hsa-miR-7-2-3p
- hsa-miR-126-3p
- hsa-miR-1468-3p
- hsa-miR-4719
- hsa-miR-7162-3p
- hsa-miR-584-3p
- hsa-miR-526b-3p
- hsa-miR-548aw
- hsa-miR-93-5p
- hsa-miR-301a-3p
- hsa-miR-6836-5p
- hsa-miR-193b-3p
- hsa-miR-4693-3p
- hsa-miR-454-3p
- hsa-miR-761
- hsa-miR-6768-3p
- hsa-miR-6510-5p
- hsa-miR-5688
- hsa-miR-192-5p
- hsa-miR-148b-3p
- hsa-miR-3619-5p
- hsa-miR-3688-3p
- hsa-miR-15b-5p
- hsa-miR-221-5p
- hsa-miR-519c-3p
- hsa-miR-6895-5p
- hsa-miR-219a-5p
- hsa-miR-506-3p
- hsa-miR-6132
- hsa-miR-215-5p
- hsa-miR-584-5p
- hsa-miR-548g-5p
- hsa-miR-520h
- hsa-miR-423-3p
- hsa-miR-124-3p
- hsa-miR-4320
- hsa-miR-144-5p
- hsa-miR-4433a-5p
- hsa-miR-4649-3p
- hsa-miR-6766-3p
- hsa-miR-4445-5p
- hsa-miR-6838-5p
- hsa-miR-497-5p
- hsa-miR-3666
- hsa-miR-892c-5p
- hsa-miR-490-3p
- hsa-miR-4782-3p
- hsa-miR-335-5p
- hsa-miR-4303
- hsa-miR-519d-3p
- hsa-miR-17-5p
- hsa-miR-20b-5p
- hsa-miR-5680
- hsa-miR-301b-3p
- hsa-miR-195-5p
- hsa-miR-1-3p
- hsa-miR-615-3p
- hsa-miR-3150b-3p
- hsa-miR-495-3p
- hsa-miR-106a-5p
- hsa-miR-382-5p
- hsa-miR-548f-5p
- hsa-miR-4765
- hsa-miR-15a-5p
- hsa-miR-8073
- hsa-miR-302a-5p
- hsa-miR-34a-5p
- hsa-miR-520g-3p
- hsa-miR-300
- hsa-miR-4477a
- hsa-miR-6858-5p
- hsa-miR-130a-3p
- hsa-miR-6081
- hsa-miR-519b-3p
- hsa-miR-7-1-3p
- hsa-miR-6507-5p
- hsa-miR-449a
- hsa-miR-4784
- hsa-miR-4662a-5p
- hsa-miR-3156-3p
- hsa-miR-4798-3p
- hsa-miR-146a-5p
- hsa-miR-106b-5p
- hsa-miR-4295
- hsa-miR-5586-3p
- hsa-miR-203a-3p
- hsa-miR-8062
- hsa-miR-130b-3p
- hsa-miR-6868-5p
- hsa-miR-214-3p
- hsa-miR-3680-5p
- hsa-miR-135a-5p
- hsa-miR-519a-3p
- hsa-miR-508-3p
- hsa-miR-145-5p
- hsa-miR-148a-3p
- hsa-miR-409-3p
- hsa-miR-222-5p
- hsa-miR-20a-5p
